# glutaminyl-peptide cyclotransferase activity

Organism: Xenopus tropicalis
Source: Gene Ontology annotations
Aspect: molecular function
Evidence codes: IBA biological aspect of ancestor; IEA electronic annotation

Catalysis of the reaction: N-terminal L-glutaminyl-[peptide] = N-terminal 5-oxo-L-prolyl-[peptide] + NH4+.

Genes annotated directly (2):
- qpctl (glutaminyl-peptide cyclotransferase-like): enables, IEA; IBA
- qpct (glutaminyl-peptide cyclotransferase): enables, IEA; IBA

Identifier: GO:0016603
Parent terms: is a aminoacyltransferase activity; is a catalytic activity, acting on a protein
